Gene list: cellular response to interleukin-15
Species: Homo sapiens
Database: Harmonizome dataset GO Biological Process Annotations 2023
Link: http://amigo.geneontology.org/amigo/term/GO_0071350
Set type: biological process
Association: gene-biological process associations from curated gene annotations
Measurement: association by literature curation

Genes (11):
CD4, IL15, IL15RA, IL2RB, IL2RG, JAK1, JAK3, MFAP3, PLCB1, STAT3, STAT5A
